Organism: Homo sapiens
Source: Gene Ontology annotations
Aspect: molecular function
Evidence codes: IDA direct assay; IEA electronic annotation

Genes annotated directly (10):
- BRD1 (bromodomain containing 1): contributes to, IDA PMID:16387653
- BRPF3 (bromodomain and PHD finger containing 3): contributes to, IDA PMID:16387653
- GTF3C4 (general transcription factor IIIC subunit 4): enables, IDA PMID:10523658
- ING4 (inhibitor of growth family member 4): contributes to, IDA PMID:16387653
- JADE1 (jade family PHD finger 1): contributes to, IDA PMID:16387653
- JADE2 (jade family PHD finger 2): contributes to, IDA PMID:16387653
- KAT6A (lysine acetyltransferase 6A): enables, IDA PMID:11742995; IDA PMID:16387653; IEA
- KAT6B (lysine acetyltransferase 6B): enables, IDA PMID:16387653; IEA
- KAT7 (lysine acetyltransferase 7): enables, IDA PMID:16387653; IDA PMID:24065767; IDA PMID:26620551; IDA PMID:31827282; 1 more
- MEAF6 (MYST/Esa1 associated factor 6): contributes to, IDA PMID:16387653

Complexes and other annotated entities (1):
- GCN5-containing ATAC complex: enables, IDA PMID:19936620

GO term: histone H3K14 acetyltransferase activity
Catalysis of the reaction: acetyl-CoA + histone H3 L-lysine (position 14) = CoA + histone H3 N6-acetyl-L-lysine (position 14).
Identifier: GO:0036408
Synonyms: histone acetylase activity (H3-K14 specific); histone acetyltransferase activity (H3-K14 specific); histone H3-K14 acetyltransferase activity; histone lysine N-acetyltransferase activity (H3-K14 specific)
Parent terms: is a histone H3 acetyltransferase activity
